GO term: cytolytic granule membrane
Species: Gallus gallus
Database: Gene Ontology annotations
Description: The lipid bilayer surrounding the cytolytic granule.
Identifier: GO:0101004
Parent terms: is a lysosomal membrane; part of cytolytic granule
Aspect: cellular component
Evidence codes: IEA electronic annotation; ISS sequence or structural similarity

Genes annotated directly (1):
- LAMP1 (lysosomal associated membrane protein 1): located in, IEA; ISS
